Organism: Homo sapiens
Source: miEAA, miRPathDB GO Biological process mature

microRNAs (3):
hsa-miR-1296-5p, hsa-miR-331-3p, hsa-miR-1246

microRNA set: activation of protein kinase A activity
